# negative regulation of arachidonate secretion

Organism: Mus musculus
Source: Gene Ontology annotations
Aspect: biological process
Evidence codes: ISO sequence orthology

Any process that stops, prevents or reduces the frequency, rate or extent of arachidonic acid secretion.

Genes annotated directly (2):
- Atp5pf (ATP synthase peripheral stalk subunit F6): involved in, ISO
- Hrh2 (histamine receptor H2): involved in, ISO

Identifier: GO:1900139
Synonyms: down regulation of arachidonic acid secretion; down-regulation of arachidonic acid secretion; downregulation of arachidonic acid secretion; negative regulation of arachidonic acid secretion
Parent terms: is a negative regulation of icosanoid secretion; is a regulation of arachidonate secretion
Regulates: negatively regulates arachidonate secretion
